GO term: peptide-methionine (S)-S-oxide reductase activity
Species: Schizosaccharomyces pombe
Database: Gene Ontology annotations
Description: Catalysis of the reaction: L-methionyl-[protein] + [thioredoxin]-disulfide + H2O = L-methionyl-(S)-S-oxide-[protein] + [thioredoxin]-dithiol.
Identifier: GO:0008113
Synonyms: methionine sulfoxide (protein) reductase activity; peptide-methionine-(S)-S-oxide reductase activity; protein-methionine-S-oxide reductase activity
Parent terms: is a oxidoreductase activity, acting on a sulfur group of donors, disulfide as acceptor; is a catalytic activity, acting on a protein
Aspect: molecular function
Evidence codes: IBA biological aspect of ancestor; IEA electronic annotation

Genes annotated directly (1):
- mxr1 (peptide methionine sulfoxide reductase): enables, IEA; IBA
